WAY-278429
Homo sapiens, Probes & Drugs

Targets (11):
- MAPT (microtubule associated protein tau): biochemical pActivity 4.7
- SMN1 (survival of motor neuron 1, telomeric): biochemical pActivity 4.8
- PHKA2 (phosphorylase kinase regulatory subunit alpha 2): biochemical pActivity 4.6
- IMPA1 (inositol monophosphatase 1): biochemical pActivity 6.1
- NPC1 (NPC intracellular cholesterol transporter 1): biochemical pActivity 5.8
- RORC (RAR related orphan receptor C): biochemical pActivity 4.7
- NFKB2 (nuclear factor kappa B subunit 2): biochemical pActivity 4.9
- RAB9A (RAB9A, member RAS oncogene family): biochemical pActivity 6.15
- NFKB1 (nuclear factor kappa B subunit 1): biochemical pActivity 4.9
- AMPC: biochemical pActivity 4.0
- RELA (RELA proto-oncogene, NF-kB subunit): biochemical pActivity 4.9
